# SUMOylation of DNA damage response and repair proteins

Organism: Rattus norvegicus
Source: Reactome, Enrichment Map gene sets
Note: members projected from human orthologs

Genes (72):
- Rae1 (ribonucleic acid export 1)
- Aaas (aladin WD repeat nucleoporin)
- Stag2 (STAG2 cohesin complex component)
- Rpa1 (replication protein A1)
- Brca1 (BRCA1, DNA repair associated)
- Nsmce2 (NSE2 SUMO ligase component of SMC5/6 complex)
- Rnf2 (ring finger protein 2)
- Nup107 (nucleoporin 107)
- Rad52 (RAD52 DNA repair protein)
- Nup50 (nucleoporin 50)
- Nup210 (nucleoporin 210)
- Ring1 (ring finger protein 1)
- Nup93 (nucleoporin 93)
- Ndc1 (NDC1 transmembrane nucleoporin)
- Nup62 (nucleoporin 62)
- Ranbp2 (RAN binding protein 2)
- Herc2 (HECT and RLD domain containing E3 ubiquitin protein ligase 2)
- Nup43 (nucleoporin 43)
- Sumo2 (small ubiquitin-like modifier 2)
- Smc1a (structural maintenance of chromosomes 1A)
- Phc2 (polyhomeotic homolog 2)
- Cbx8 (chromobox 8)
- Sp100 (SP100 nuclear body protein)
- Cetn2 (centrin 2)
- Nup160 (nucleoporin 160)
- Nup98 (nucleoporin 98 and 96 precursor)
- Mdc1 (mediator of DNA damage checkpoint 1)
- Nsmce1 (NSE1 component of SMC5/6 complex)
- Nup85 (nucleoporin 85)
- Tdg (thymine-DNA glycosylase)
- Cbx4 (chromobox 4)
- Nup54 (nucleoporin 54)
- Bmi1 (BMI1 proto-oncogene, polycomb ring finger)
- Nup37 (nucleoporin 37)
- Nup188 (nucleoporin 188)
- Nup133 (nucleoporin 133)
- Tpr (translocated promoter region, nuclear basket protein)
- Pias1 (protein inhibitor of activated STAT, 1)
- Nup58 (nucleoporin 58)
- Nup205 (nucleoporin 205)
- Cbx2 (chromobox 2)
- Xpc (XPC complex subunit, DNA damage recognition and repair factor)
- Sumo3 (small ubiquitin-like modifier 3)
- Nup153 (nucleoporin 153)
- Blm (BLM RecQ like helicase)
- Scml2 (Scm polycomb group protein like 2)
- Nsmce4a (NSE4A component of SMC5/6 complex)
- Pom121 (POM121 transmembrane nucleoporin)
- Rad21 (RAD21 cohesin complex component)
- Smc3 (structural maintenance of chromosomes 3)
- Xrcc4 (X-ray repair cross complementing 4)
- Stag1 (STAG1 cohesin complex component)
- Smc6 (structural maintenance of chromosomes 6)
- Pias2 (protein inhibitor of activated STAT, 2)
- Nup42 (nucleoporin 42)
- Phc3 (polyhomeotic homolog 3)
- Pcgf2 (polycomb group ring finger 2)
- Nup88 (nucleoporin 88)
- Parp1 (poly (ADP-ribose) polymerase 1)
- Nup214 (nucleoporin 214)
- Phc1 (polyhomeotic homolog 1)
- Rnf168 (ring finger protein 168)
- Sec13 (SEC13, nuclear pore and COPII component)
- Nup155 (nucleoporin 155)
- Ube2i (ubiquitin-conjugating enzyme E2I)
- Smc5 (structural maintenance of chromosomes 5)
- Mageb10 (MAGE family member B10)
- Nup35 (nucleoporin 35)
- Pml (PML nuclear body scaffold)
- Sumo1 (small ubiquitin-like modifier 1)
- Pias4 (protein inhibitor of activated STAT, 4)
- Eid3 (EP300 interacting inhibitor of differentiation 3)

Identifier: R-RNO-3108214.1
